Afatinib
Homo sapiens, DSigDB

Evidence: kinase inhibitor profiling, FDA panel

Targets (12):
- ABL1 (ABL proto-oncogene 1, non-receptor tyrosine kinase): Kd 570.0 nM; Kd 580.0 nM; Kd 500.0 nM; Kd 830.0 nM
- BLK (BLK proto-oncogene, Src family tyrosine kinase): Kd 220.0 nM
- DYRK1A (dual specificity tyrosine phosphorylation regulated kinase 1A): Kd 970.0 nM
- EGFR (epidermal growth factor receptor): Kd 0.61 nM; Kd 1.1 nM; Kd 0.14 nM; Kd 0.11 nM
- EPHA6 (EPH receptor A6): Kd 340.0 nM
- ERBB2 (erb-b2 receptor tyrosine kinase 2): Kd 5.0 nM
- ERBB4 (erb-b2 receptor tyrosine kinase 4): Kd 6.3 nM
- GAK (cyclin G associated kinase): Kd 79.0 nM
- HIPK4 (homeodomain interacting protein kinase 4): Kd 360.0 nM
- IRAK1 (interleukin 1 receptor associated kinase 1): Kd 240.0 nM
- LCK (LCK proto-oncogene, Src family tyrosine kinase): Kd 570.0 nM
- PHKG2 (phosphorylase kinase catalytic subunit gamma 2): Kd 470.0 nM
